carboxylic acid biosynthetic process
Homo sapiens, Harmonizome dataset GO Biological Process Annotations 2023

The chemical reactions and pathways resulting in the formation of carboxylic acids, any organic acid containing one or more carboxyl (-COOH) groups. (Gene Ontology, GO_0046394)

Link: http://amigo.geneontology.org/amigo/term/GO_0046394
Set type: biological process
Association: gene-biological process associations from curated gene annotations
Measurement: association by literature curation

Genes (18):
CYP2C9, CARNS1, UGDH, UROS, PYCARD, CDO1, BCAT2, CYP4A11, PAH, RGN, NLRC4, BCAT1, NANP, CASP1, CYP2C8, CYP4A22, NAIP, FADS1
